retinitis pigmentosa 30
Mus musculus, Rat Genome Database disease ontology annotations

A retinitis pigmentosa that has material basis in mutation in the FSCN2 gene on chromosome 17q25.

Identifier: DOID:0110406
Synonyms: FSCN2-related condition; RP30
Parent terms: is a retinitis pigmentosa
Evidence codes: IAGP association of genotype and phenotype; ISO sequence orthology

Genes annotated directly (1):
- Fscn2 (fascin actin-bundling protein 2): IAGP from MouseDO; ISO from CTD; ISO from OMIM; 1 more
